BHLHE40 (basic helix-loop-helix family member e40)
Homo sapiens, ChEA3 tissue library, liver

Content: genes co-expressed with the factor in samples of this tissue

Co-expressed genes (300):
GADD45B, IER3, RCAN1, INHBA, NFIL3, ETS2, ADAMTS4, ANGPTL4, HAS1, ZBTB21, SELE, CSF3, MEDAG, MMP19, TNFAIP6, ADM, ZC3H12A, STC1, PHC2, RHCG, ATF3, FEM1C, CSRNP1, RALGDS, ABI3BP,
SMAD7, TCIM, HES1, SDC4, KLF10, BCL6, RND1, C11orf96, IL1R1, SNAI1, NR4A3, DLG4, GFPT2, PI15, PPP1R18, IL4R, IL6, ARRDC3, HILPDA, ZFP36L1, MCL1, TRIB1, INSL5, DDIT4, CEMIP,
SPRY4, MIDEAS, NR1D1, IL1A, KLF7, STK38L, CXCL8, DLGAP4, RNF19B, ITPRIP, EMP1, LHX6, PNRC1, PFKFB3, RHOJ, CA12, KDM3A, ZSWIM6, GLRX, ELL2, HTRA3, P4HA3, TGFBI, RLF, LEP,
FLT1, RHOQ, LMCD1, CFAP96, PHF21A, CCL2, NR4A1, MT2A, SIAH1, BCL3, BGN, UPP1, ISLR, SH3BP5, VMP1, PTGS2, TGIF1, SOCS3, NAB2, SIRPA, BCL6B, RNF122, HSPB2, TNS1, TSC22D2,
TTC4P1, DNAJC19P5, XYLT1, WEE1, SUSD6, SKIL, G0S2, RIPK4, MYADM, SNX9, CPM, VEGFA, POU6F1, CCDC71L, MMP3, PDGFB, PXDC1, RRH, PLIN2, PRRX1, SERPINE1, ICAM1, PPP1R14C, CCN4, MAFF,
ARHGEF19, KLF11, KDM7A, IGFBP4, MMP2, DGKH, PDE4B, SHB, OR5G5P, CHI3L2, IL1RN, IGFBP5, SOX7, NRXN2, ADPRHL1, ZEB1, RELA, HIVEP2, PMS2CL, FAM110C, NCOA7, SPIDR, RGS3, BTBD19, TMSB10P2,
RASD2, TRAF3IP2, RCN3, TFPI2, RP11-314N13.10, CRISPLD2, CTC-431G16.3, LDHA, PPFIBP1, PPP1R12B, CCDC177, TNFAIP3, JMY, SMTN, METRNL, FMNL3, RASD1, SPRY3, LRRFIP1, FTLP15, MT1HL1, LRCH1, DCN, CYBRD1, DENND3,
OTUD4, KLF9, C1QTNF1, RND3, YPEL2, TMEM255B, USP32P1, ITGA5, LIMS4, BLNK, ENO2, INSIG2, FERMT2, PHLDA1, TSHB, FOXO1, CLMP, FCHSD2, TRGV11, PDLIM3, ELL, ITGBL1, ARAP3, MEF2D, STAC2,
PDE8A, PATL1, DUSP6, MROH9, GARIN5B, HECA, ACAN, KRTAP10-8, TIPARP, CXCL2, HSPG2, LRRC10B, MS4A14, SERPINB8, KCNE4, LRIT3, GLIS3, RP11-1100L3.4, LHFPL6, NFE2L2, CRYBB2, RP11-162O14.1, RP11-162O14.2, RUNX1, ADAM12,
OSMR, OR5B2, PER1, LCN1, TIMP1, RAB21, BHLHE41, MCHR1, SEMA4B, CYP2C59P, GEM, CIMAP1C, EGR2, RP11-662I13.1, DNAJB5, PPTC7, OR5G3, RP3-342P20.2, CXCL3, TANC2, LONRF2, MSRB1P1, HAS2, RP11-461O14.3, MXI1,
FBXO32, RP11-471L13.3, RP11-476M19.1, GK, CLK1, PITPNB, HSPB2-C11orf52, SEPTIN14P21, C9orf72, ADAMTS1, TAMALIN, AC012493.1, NYAP1, AEBP1, SLC25A28, MBNL2, NAMPT, SSC5D, CSGALNACT2, GAS1, YES1P1, RPL13AP, SLC19A2, SOCS6, FOXC2,
RYBP, COX6CP7, RHOB, MNMIP1, TCEA1P3, MYBPH, PRSS53, AC090283.3, IRX5, OR7E87P, JUND, GAREM1, CLCF1, ZBTB43, KDSR, PTPN1, VNN3P, MT1JP, CRYBB3, DTX1, HIVEP3, ANKRD37, HS3ST3B1, BCL2, EVL
